Organism: Homo sapiens
Source: KEA3, BioGRID 2021 library
Content: binding partners from BioGRID

Interacting proteins (25):
KIF23, NRAS, HNRNPL, KRAS, NANOS2, ESR2, NCK2, TSEN15, TEX264, ATM, PPP1R15A, HRAS, INS, ENG, TRIM25, NOP2, ESR1, PTPRK, PLEKHA4, NCK1, NEDD4L, MAP4K4, HSP90AA1, CDH1, KIF20A

Kinase: MINK1 (misshapen like kinase 1)
